Gene set: PMC8896392-12964 2022 823 MOESM6 ESM.xlsx-PIK3C2B-PIK3C2B PIK3C2B
Species: Homo sapiens
Database: Enrichr library Rummagene kinases
Study: PMC8896392
Set type: gene sets mined from supplementary tables of open-access papers
Resource: https://rummagene.com/

Genes (12):
ERBB2, ETS1, ESR1, PIK3R1, ESR2, EGFR, GRB2, NCK1, LTK, STAT1, SHC1, TCF3
